ISX (intestine specific homeobox)
Homo sapiens, ChEA3 tissue library, innate immunity

Content: genes co-expressed with the factor in samples of this tissue

Co-expressed genes (300):
RP11-328P23.2, RP11-583F24.6, CSH1, RP11-403D15.1, RP11-182E14.1, OR6C72P, NMS, RNF225, FRG2HP, TUBB4BP2, OR4A16, SLC25A1P3, SMPD4P2, RP1-272E8.2, C3P1, OR9N1P, TRBVB, RP11-321E2.9, RP11-622J9.1, PPY2P, RP11-241I20.1, RP11-137L10.5, NYX, FDX1P2, CH17-124M20.1,
GFY, OR4H12P, RP11-206F17.2, OR2AG1, GLTPP1, RP3-378P9.2, PPP1R14BP5, RP11-790I12.6, PSG3, AC004074.4, YBX1P8, ZNF519P1, GPR32, MTND6P9, RP11-123K3.4, SPCS2P3, MTND1P6, RP11-321E2.7, CHCHD4P5, MEOX2, RP11-536C10.11, RP11-410L14.1, MMP28, FCF1P7, CTD-2105E13.6,
DEFB132, SPATA31C2, MTND5P23, AJ239318.1, ANGPTL8, FOSL1P1, LRTM2, GNAT2, SDAD1P4, GS1-388B5.3, RP11-760D2.10, SSC5D, OR7E158P, RP11-690D19.1, OR4C3, KIF12, FOXO6, PTMAP1, AL590762.7, MTND6P4, RP11-1109M24.7, AC021106.1, NPHS2, KRTAP4-12, RP11-184C23.4,
RP11-428P16.2, RP11-323I15.2, KCTD13, RP1-144F13.4, ATP1B1P1, CDK15, CARTPT, ZNF804A, RP11-820K3.4, NDUFA5P10, AKAP17BP, CMTM1, OR2D3, KRT18P35, RP11-1029F8.1, FAM169BP, LARP4P, RSPO4, CTAGE16P, AC115115.4, HOXA1, MTND4P34, ESPNP, ACE2, GGTA2P,
RP11-548K12.2, RP4-800M22.2, ARR3, PLA2G2F, RP11-511I11.1, AC006116.14, SLC5A4P1, RP11-126O22.11, RP5-979D14.1, TEKTL1, RP11-100E13.3, MFSD1P1, CTSW, CH17-264B6.3, TTLL3, CTD-2336H13.1, FAM204CP, KRT18P19, IPO7P2, SLC17A7, ONECUT1, DUXAP4, ERICH4, UBE2V1, TCF7L2,
RP11-397P13.7, SPDYE6, EIF3FP1, PRM3, RP11-144O23.22, AREG, RP11-409K15.1, PPP1R11P2, RP11-126O22.3, SNHG28, RP11-252I14.1, KLF3P1, SPAG17, SETP2, RP11-626I20.1, UBALD1, CICP5, RASGRF1, KRT8P37, HNRNPA1P68, RP11-677N16.1, CTD-3214H19.12, THRAP3P1, SPDYE16, AC034198.7,
CFAP58, UBE2V1P1, CTD-2369P2.12, SRRM5, RP11-58C22.1, TMEM89, RP11-477J21.2, AC231657.1, MGRN1, DYNLRB1, PPATP1, HMGN2P35, AC005077.14, RP11-395L14.13, MT-ND6, HAPLN4, CTD-2194F4.2, ERG, RASD2, RP4-635A23.3, HIGD1AP16, GSK3A, RP13-347D8.7, TSPY5P, CHERP,
PMS2P10, BTF3P6, E2F4, CCNK, RBM43P1, PURA, DOK3, HNRNPA1P14, RFX7, NDUFB4P3, KRT18P33, OR10A5, DOCK5, AC016577.1, CTC-471F3.5, CBX1P1, RP11-491H9.3, RP4-814D15.1, TAS2R18P, TNFSF14, KRTAP4-16, PLA2G2C, RP11-88E18.1, SLC5A7, BRD4,
UGT2B17, RAD23BP3, RP11-1259L22.2, EVI2B, PPP1R10, IL17RE, STAC2, RP11-1006G14.5, AP000593.5, ZNF213, AP000295.9, LRTM3, NTSR1, MTCO3P19, RNF214, KMT2D, ARHGAP17, RP11-329J18.4, H1-7, ABC13-47488600E17.1, STRADA, PTGER1, FOXG1, GTPBP6, OGG1,
SIN3B, HSD3BP4, CCDC169-SOHLH2, NANOS2, R3HDM1, TET1P1, RNPC3, PLBD2, CTA-246H3.11, OR2A4, UBAP2L, SSX13P, SRCAP, MPZ, RP11-364B14.3, TRERF1, ANKRD61, RP11-255B23.1, MCTP2, FOXP4, ACR, GPT2, RP11-622O11.5, MZF1, AC004057.1,
KCND1, PRR12, MTND1P14, CMC1, ATXN2, GARIN2, EDN3, POM121, RP11-641D5.1, DTX2P1, AL365181.1, ANKMY1, ESRP2, TMCO5B, RP11-166B2.1, RBM26, CHRNA2, RP11-453E17.4, LRCH4, MTRNR2L7, MT-ND3, RP11-379F4.1, LBX1, RP11-14I17.1, MTND4P13,
TPM3P9, HNRNPA3P11, IL33R, RP11-1070B7.1, RPS20P15, OR2AT4, SDR42E1P5, REC114, HMGN1P11, IL2RG, KRT80, RP11-51L5.5, RP11-161H23.10, NDUFA7, SPIN2A, KCNC3, AC013410.1, ZNF384, COX5BP3, DDA1, STXBP1, SYNJ2, EP300, DCTN6, HIVEP3
